# TG(18:4(6Z,9Z,12Z,15Z)/20:5(5Z,8Z,11Z,14Z,17Z)/22:5(7Z,10Z,13Z,16Z,19Z))

Organism: Homo sapiens
Source: Harmonizome dataset HMDB Metabolites of Enzymes
Set type: metabolite
Association: protein-metabolite associations by manual literature curation
Measurement: association by literature curation

Genes (34):
APOA1 APOA4 APOA5 APOB APOC3 APOE CD36 CEL CES1 CETP CPT1A CPT1B CPT2 DGAT1 DGAT2 LIPA LIPC LIPE LIPF LIPG LPL MGLL MOGAT1 MOGAT2 MOGAT3
MTTP P4HB PLB1 PNLIP PNLIPRP1 PNLIPRP2 PNPLA3 PNPLA4 SLC27A1

Link: http://www.hmdb.ca/metabolites/HMDB55516
